GO term: regulation of keratinocyte proliferation
Species: Xenopus laevis
Database: Gene Ontology annotations
Description: Any process that modulates the rate, frequency or extent of keratinocyte proliferation. Keratinocyte proliferation is the multiplication or reproduction of keratinocytes, resulting in the expansion of a cell population.
Identifier: GO:0010837
Parent terms: is a regulation of epithelial cell proliferation
Regulates: regulates keratinocyte proliferation
Child terms with annotated genes: positive regulation of keratinocyte proliferation (2)
Aspect: biological process
Evidence codes: IEA electronic annotation

Genes annotated directly (2):
- ovol2.S (ovo like zinc finger 2 S homeolog): acts upstream of or within, IEA
- ovol2.L (ovo like zinc finger 2 L homeolog): acts upstream of or within, IEA

Further genes annotated to more specific terms (2):
- extl3.L (exostosin like glycosyltransferase 3 L homeolog)
- extl3.S (exostosin like glycosyltransferase 3 S homeolog)
